microRNA set: GO0001678 cellular glucose homeostasis
Species: Mus musculus
Database: miEAA, miRWalk GO mature

microRNAs (12):
- mmu-miR-9-5p
- mmu-miR-19b-3p
- mmu-miR-199a-5p
- mmu-miR-340-5p
- mmu-miR-449a-5p
- mmu-miR-93-5p
- mmu-miR-26a-5p
- mmu-miR-17-5p
- mmu-miR-301b-3p
- mmu-miR-34a-5p
- mmu-miR-195a-5p
- mmu-miR-7b-5p
